Phenotype: Micrognathia (part 3 of 3)
Species: Homo sapiens
Database: Human Phenotype Ontology gene annotations
Description: Developmental hypoplasia of the mandible.
Identifier: HP:0000347
Synonyms: Decreased size of lower jaw; Decreased size of mandible; Hypoplasia of lower jaw; Hypoplasia of mandible; Hypoplastic mandible; Hypoplastic mandible condyle
Parent terms: is a Aplasia/Hypoplasia of the mandible
Child terms with annotated genes: Microretrognathia (80); Short mandibular rami (6); Hypoplasia of mandible relative to maxilla (10)

Genes with this phenotype in their diseases, continued:
- PRIM1: primordial dwarfism-immunodeficiency-lipodystrophy syndrome (OMIM:620005, 1/5)
- PRRX1: agnathia-otocephaly complex (OMIM:202650)
- PRUNE1: PRUNE1-related neurological syndrome (ORPHA:544469, occasional)
- PSAT1: Neu-Laxova syndrome 2 (OMIM:616038, 12/12); Phosphoserine aminotransferase deficiency, infantile/juvenile form (ORPHA:284417, occasional)
- PSMC1: neurodevelopmental disorder with poor growth, spastic tetraplegia, and hearing loss (OMIM:620071, 3/3)
- PSMD12: 17q24.2 microdeletion syndrome (ORPHA:529962, frequent); Stankiewicz-Isidor syndrome (OMIM:617516, 2/4)
- PSPH: 3-phosphoserine phosphatase deficiency, infantile/juvenile form (ORPHA:79350, occasional)
- PTBP1: STAD syndrome (OMIM:621495, 1/26)
- PTDSS1 (phosphatidylserine synthase 1): Lenz-Majewski hyperostotic dwarfism (OMIM:151050)
- PTEN: Bannayan-Riley-Ruvalcaba syndrome (ORPHA:109, occasional); Cowden syndrome 1 (OMIM:158350)
- PTH1R: metaphyseal chondrodysplasia, Jansen type (OMIM:156400); chondrodysplasia Blomstrand type (OMIM:215045, 2/2); Blomstrand lethal chondrodysplasia (ORPHA:50945, very frequent); 1 more
- PTPN11: Noonan syndrome (ORPHA:648, very frequent); Noonan syndrome 1 (OMIM:163950)
- PUF60 (poly(U) binding splicing factor 60): Intellectual disability-cardiac anomalies-short stature-joint laxity syndrome (ORPHA:508498, occasional)
- PURA: Severe neonatal hypotonia-seizures-encephalopathy syndrome due to 5q31.3 microdeletion (ORPHA:314655, frequent)
- PUS1 (pseudouridine synthase 1): Mitochondrial myopathy and sideroblastic anemia (ORPHA:2598, very frequent); myopathy, lactic acidosis, and sideroblastic anemia 1 (OMIM:600462)
- PUS7: intellectual developmental disorder with abnormal behavior, microcephaly, and short stature (OMIM:618342, 1/3)
- PYROXD1: myofibrillar myopathy 8 (OMIM:617258, 1/9)
- RAB18: Micro syndrome (ORPHA:2510, frequent); Warburg micro syndrome 3 (OMIM:614222)
- RAB23: RAB23-related Carpenter syndrome (OMIM:201000)
- RAB34 (RAB34, member RAS oncogene family): orofaciodigital syndrome 20 (OMIM:620718, 3/5)
- RAB3GAP1: Warburg micro syndrome 1 (OMIM:600118); Micro syndrome (ORPHA:2510, frequent); Cataract-intellectual disability-hypogonadism syndrome (ORPHA:1387, frequent)
- RAB3GAP2: Micro syndrome (ORPHA:2510, frequent); Martsolf syndrome 1 (OMIM:212720); Cataract-intellectual disability-hypogonadism syndrome (ORPHA:1387, frequent)
- RAC3: neurodevelopmental disorder with structural brain anomalies and dysmorphic facies (OMIM:618577, 1/1)
- RAD21: Cornelia de Lange syndrome (ORPHA:199, very frequent)
- RAD51: Fanconi anemia (ORPHA:84, occasional)
- RAD51C: Fanconi anemia (ORPHA:84, occasional)
- RAF1: Noonan syndrome (ORPHA:648, very frequent)
- RAI1: Potocki-Lupski syndrome (OMIM:610883); Smith-Magenis syndrome (ORPHA:819, frequent); 17p11.2 microduplication syndrome (ORPHA:1713, frequent)
- RAP1B: thrombocytopenia 11 with multiple congenital anomalies and dysmorphic facies (OMIM:620654, 1/5)
- RAPSN: Fetal akinesia deformation sequence (ORPHA:994, very frequent); fetal akinesia deformation sequence 2 (OMIM:618388, 2/2)
- RARB: microphthalmia, syndromic 12 (OMIM:615524)
- RASA2: Noonan syndrome (ORPHA:648, very frequent)
- RB1: Monosomy 13q14 syndrome (ORPHA:1587, frequent)
- RBBP8: Seckel syndrome 2 (OMIM:606744, 1/1); Seckel syndrome (ORPHA:808, very frequent)
- RBM10: TARP syndrome (OMIM:311900, 13/13); TARP syndrome (ORPHA:2886, frequent)
- RBM8A: thrombocytopenia-absent radius syndrome (OMIM:274000); Thrombocytopenia-absent radius syndrome (ORPHA:3320, occasional)
- RBMX: Severe X-linked intellectual disability, Gustavson type (ORPHA:3078, occasional)
- RDH11: Retinitis pigmentosa-juvenile cataract-short stature-intellectual disability syndrome (ORPHA:436245, frequent)
- RECQL4: Baller-Gerold syndrome (OMIM:218600, 1/6); Rothmund-Thomson syndrome type 2 (OMIM:268400, 3/3); Baller-Gerold syndrome (ORPHA:1225, occasional)
- RERE: RERE-related neurodevelopmental syndrome (ORPHA:494344, occasional); neurodevelopmental disorder with or without anomalies of the brain, eye, or heart (OMIM:616975, 2/10)
- REV3L: Moebius syndrome (ORPHA:570, occasional)
- RFC2: Williams syndrome (ORPHA:904, very frequent)
- RFT1: RFT1-congenital disorder of glycosylation (OMIM:612015, 2/3)
- RFWD3: Fanconi anemia (ORPHA:84, occasional)
- RHOBTB2 (Rho related BTB domain containing 2): developmental and epileptic encephalopathy, 64 (OMIM:618004, 1/10)
- RIN2: RIN2 syndrome (OMIM:613075, 1/1)
- RIPK4: Bartsocas-Papas syndrome 1 (OMIM:263650, 3/3); Bartsocas-Papas syndrome (ORPHA:1234, frequent)
- RIT1 (Ras like without CAAX 1): Noonan syndrome (ORPHA:648, very frequent)
- RLIM: intellectual disability, X-linked 61 (OMIM:300978)
- RNU12: Craniosynostosis-anal anomalies-porokeratosis syndrome (ORPHA:85199, frequent)
- RNU4-2: neurodevelopmental disorder with hypotonia, brain anomalies, distinctive facies, and absent language (OMIM:620851, 3/50)
- RNU4ATAC: microcephalic osteodysplastic primordial dwarfism type I (OMIM:210710, 1/10); Microcephalic osteodysplastic primordial dwarfism types I and III (ORPHA:2636, very frequent)
- RNU5B-1: neurodevelopmental disorder with seizures and joint laxity (OMIM:621302, 1/1)
- ROBO1: neurooculorenal syndrome (OMIM:620305, 1/1)
- ROR2: Autosomal recessive Robinow syndrome (ORPHA:1507, frequent); autosomal recessive Robinow syndrome (OMIM:268310, 15/22)
- RPGRIP1: Meckel syndrome (ORPHA:564, frequent)
- RPGRIP1L: Meckel syndrome (ORPHA:564, frequent)
- RPL11: Diamond-Blackfan anemia (ORPHA:124, very rare)
- RPL15: Diamond-Blackfan anemia (ORPHA:124, very rare)
- RPL17: Diamond-Blackfan anemia 22 (OMIM:621262, 5/10)
- RPL18: Diamond-Blackfan anemia (ORPHA:124, very rare)
- RPL26: Diamond-Blackfan anemia (ORPHA:124, very rare)
- RPL27: Diamond-Blackfan anemia (ORPHA:124, very rare)
- RPL31: Diamond-Blackfan anemia (ORPHA:124, very rare)
- RPL35 (ribosomal protein L35): Diamond-Blackfan anemia (ORPHA:124, very rare)
- RPL35A: Diamond-Blackfan anemia (ORPHA:124, very rare)
- RPL5: Diamond-Blackfan anemia (ORPHA:124, very rare); Diamond-Blackfan anemia 6 (OMIM:612561, frequent)
- RPL8: Diamond-Blackfan anemia (ORPHA:124, very rare)
- RPL9 (ribosomal protein L9): Diamond-Blackfan anemia (ORPHA:124, very rare)
- RPS10: Diamond-Blackfan anemia (ORPHA:124, very rare)
- RPS15A: Diamond-Blackfan anemia (ORPHA:124, very rare)
- RPS17 (ribosomal protein S17): Diamond-Blackfan anemia (ORPHA:124, very rare)
- RPS19: Diamond-Blackfan anemia (ORPHA:124, very rare); Diamond-Blackfan anemia 1 (OMIM:105650)
- RPS20: Diamond-Blackfan anemia (ORPHA:124, very rare)
- RPS24: Diamond-Blackfan anemia (ORPHA:124, very rare)
- RPS26: Diamond-Blackfan anemia (ORPHA:124, very rare); Diamond-Blackfan anemia 10 (OMIM:613309, 1/4)
- RPS27: Diamond-Blackfan anemia (ORPHA:124, very rare)
- RPS28: Diamond-Blackfan anemia (ORPHA:124, very rare); Diamond-Blackfan anemia 15 with mandibulofacial dysostosis (OMIM:606164, 2/2)
- RPS29: Diamond-Blackfan anemia (ORPHA:124, very rare)
- RPS7: Diamond-Blackfan anemia (ORPHA:124, very rare)
- RRAS: Noonan syndrome (ORPHA:648, very frequent)
- RRAS2: Noonan syndrome (ORPHA:648, very frequent)
- RREB1: 22q11.2 deletion syndrome (ORPHA:567, occasional)
- RSPO2: tetraamelia syndrome 2 (OMIM:618021, 11/17); Tetraamelia-multiple malformations syndrome (ORPHA:3301, frequent)
- RTL1: Temple syndrome due to maternal uniparental disomy of chromosome 14 (ORPHA:96184, occasional); Kagami-Ogata syndrome due to paternal uniparental disomy of chromosome 14 (ORPHA:96334, occasional); Temple syndrome due to paternal 14q32.2 hypomethylation (ORPHA:254531, occasional); 1 more
- RUNX2: Cleidocranial dysplasia (ORPHA:1452, very frequent); cleidocranial dysplasia 1 (OMIM:119600)
- RYR3: congenital myopathy 20 (OMIM:620310, 1/1)
- SALL4: Duane retraction syndrome (ORPHA:233, occasional)
- SATB2 (SATB homeobox 2): chromosome 2q32-q33 deletion syndrome (OMIM:612313, 3/3); SATB2-associated syndrome due to a pathogenic variant (ORPHA:576283, frequent); SATB2-associated syndrome due to a chromosomal rearrangement (ORPHA:251028, frequent); 1 more
- SC5D: Lathosterolosis (ORPHA:46059, frequent); lathosterolosis (OMIM:607330, 2/2)
- SCARF2 (scavenger receptor class F member 2): Van den Ende-Gupta syndrome (ORPHA:2460, occasional); van den Ende-Gupta syndrome (OMIM:600920, 4/4)
- SCN4A: congenital myopathy 22A, classic (OMIM:620351, 1/5); congenital myopathy 22B (OMIM:620369, 3/10)
- SCYL2: arthrogryposis multiplex congenita 4, neurogenic, with agenesis of the corpus callosum (OMIM:618766, 6/6); Neurogenic arthrogryposis multiplex congenita (ORPHA:1143, occasional)
- SEC24C: 22q11.2 deletion syndrome (ORPHA:567, occasional)
- SEC24D: Cole-Carpenter syndrome (ORPHA:2050, very frequent)
- SEC31A: neurodevelopmental disorder with spastic quadriplegia, optic atrophy, seizures, and structural brain anomalies (OMIM:618651, 2/2)
- SELENON: Congenital fiber-type disproportion myopathy (ORPHA:2020, occasional)
- SERPINH1: osteogenesis imperfecta type 10 (OMIM:613848, 1/1)
- SETBP1: Schinzel-Giedion syndrome (ORPHA:798, occasional)
- SETD2: Rabin-Pappas syndrome (OMIM:620155, 12/12)
- SETD5: Distal deletion 3p syndrome (ORPHA:1620, very frequent); intellectual disability-facial dysmorphism syndrome due to SETD5 haploinsufficiency (OMIM:615761, 3/7)
- SF3B2: craniofacial microsomia 1 (OMIM:164210, 16/18)
- SF3B4: Nager syndrome (ORPHA:245, very frequent); Nager acrofacial dysostosis (OMIM:154400, 23/24)
- SH2B1: Proximal 16p11.2 microdeletion syndrome (ORPHA:261197, occasional)
- SH3PXD2B: Frank-Ter Haar syndrome (OMIM:249420, 16/18)
- SHANK3: Phelan-McDermid syndrome (OMIM:606232, 4/32)
- SHOX (SHOX homeobox): Langer mesomelic dysplasia (OMIM:249700); SHOX-related short stature (ORPHA:314795, very frequent)
- SIM1: 6q16 microdeletion syndrome (ORPHA:171829, occasional)
- SIX1: Branchiootic syndrome (ORPHA:52429, occasional)
- SKI (SKI proto-oncogene): Shprintzen-Goldberg syndrome (ORPHA:2462, very frequent); Shprintzen-Goldberg syndrome (OMIM:182212, 33/37)
- SLC10A7: short stature, amelogenesis imperfecta, and skeletal dysplasia with scoliosis (OMIM:618363, 12/14)
- SLC18A3: Fetal akinesia deformation sequence (ORPHA:994, very frequent)
- SLC25A19 (solute carrier family 25 member 19): Amish lethal microcephaly (OMIM:607196); Amish lethal microcephaly (ORPHA:99742, very frequent)
- SLC25A24: Fontaine progeroid syndrome (OMIM:612289, 3/4)
- SLC26A2: Atelosteogenesis type II (ORPHA:56304, occasional); atelosteogenesis type II (OMIM:256050); Achondrogenesis type 1B (ORPHA:93298, very frequent); 2 more
- SLC2A10 (solute carrier family 2 member 10): arterial tortuosity syndrome (OMIM:208050, 5/14)
- SLC37A4: congenital disorder of glycosylation, type IIw (OMIM:619525, 1/1)
- SLC6A1: Proximal 3p25.3 microdeletion syndrome (ORPHA:435638, occasional)
- SLC6A11: Proximal 3p25.3 microdeletion syndrome (ORPHA:435638, occasional)
- SLX4 (SLX4 structure-specific endonuclease subunit): Fanconi anemia complementation group P (OMIM:613951, 1/4); Fanconi anemia (ORPHA:84, occasional)
- SMAD2: congenital heart defects, multiple types, 8, with or without heterotaxy (OMIM:619657, 1/3); Loeys-Dietz syndrome (ORPHA:60030, frequent)
- SMAD3: Loeys-Dietz syndrome (ORPHA:60030, frequent)
- SMC1A: Cornelia de Lange syndrome 2 (OMIM:300590); Cornelia de Lange syndrome (ORPHA:199, very frequent)
- SMC3: Cornelia de Lange syndrome (ORPHA:199, very frequent); Cornelia de Lange syndrome 3 (OMIM:610759, 6/15)
- SMC5: Atelis syndrome 2 (OMIM:620185, 1/4)
- SMG8: Alzahrani-Kuwahara syndrome (OMIM:619268, 1/9)
- SMO: congenital hypothalamic hamartoma syndrome (OMIM:241800)
- SMOC1: Microphthalmia with limb anomalies (ORPHA:1106, occasional)
- SNAPIN: neurodevelopmental disorder with structural brain abnormalities and craniofacial abnormalities (OMIM:621393, 4/5)
- SNIP1: psychomotor retardation, epilepsy, and craniofacial dysmorphism (OMIM:614501, 10/35)
- SNRPB: Cerebrocostomandibular syndrome (ORPHA:1393, very frequent); cerebrocostomandibular syndrome (OMIM:117650)
- SNRPN: Prader-Willi syndrome due to translocation (ORPHA:177907, occasional)
- SOS1 (SOS Ras/Rac guanine nucleotide exchange factor 1): Noonan syndrome (ORPHA:648, very frequent)
- SOS2: Noonan syndrome (ORPHA:648, very frequent)
- SOX6: Tolchin-Le Caignec syndrome (OMIM:618971, 1/19)
- SOX9 (SRY-box transcription factor 9): Campomelic dysplasia (ORPHA:140, very frequent); campomelic dysplasia (OMIM:114290, 5/5); Isolated Pierre Robin sequence (ORPHA:718, very frequent)
- SP7: osteogenesis imperfecta type 12 (OMIM:613849, 1/1)
- SPECC1L: Teebi hypertelorism syndrome 1 (OMIM:145420, 1/2)
- SPEG: myopathy, centronuclear, 5 (OMIM:615959, 1/3)
- SPEN: Radio-Tartaglia syndrome (OMIM:619312, 4/32)
- SPOP: Nabais Sa-de Vries Syndrome, Type 2 (OMIM:618829, 1/5)
- SPOUT1: neurodevelopmental disorder with poor growth, seizures, and brain abnormalities (OMIM:621154, 1/1)
- SPRED1 (sprouty related EVH1 domain containing 1): Legius syndrome (OMIM:611431)
- SPRED2: Noonan syndrome (ORPHA:648, very frequent)
- SPRTN: progeroid features-hepatocellular carcinoma predisposition syndrome (OMIM:616200, 3/3)
- SRPX2: Bilateral perisylvian polymicrogyria (ORPHA:98889, occasional)
- SRY: 45,X/46,XY mixed gonadal dysgenesis (ORPHA:1772, occasional)
- SSR4: SSR4-congenital disorder of glycosylation (OMIM:300934)
- STAC3: Bailey-Bloch congenital myopathy (OMIM:255995, 2/2); Native American myopathy (ORPHA:168572, occasional)
- STAG1: STAG1-related intellectual disability-facial dysmorphism-gastroesophageal reflux syndrome (ORPHA:502434, occasional)
- STAG2: Holoprosencephaly 13, X-linked (OMIM:301043, 3/12); Mullegama-Klein-Martinez syndrome (OMIM:301022)
- STRA6: microphthalmia, syndromic 9 (OMIM:601186, 2/3)
- STX1A: Williams syndrome (ORPHA:904, very frequent)
- SUPT16H: 14q11.2 microduplication syndrome (ORPHA:261229, occasional)
- SUZ12: Weaver syndrome (ORPHA:3447, very frequent)
- TAF1: X-linked intellectual disability-global development delay-facial dysmorphism-sacral caudal remnant syndrome (ORPHA:480907, occasional)
- TAPT1: complex lethal osteochondrodysplasia (OMIM:616897)
- TBC1D20: Micro syndrome (ORPHA:2510, frequent)
- TBC1D32: Alsahan-Harris syndrome (OMIM:621307, 1/7)
- TBCB: neurodevelopmental disorder with behavioral abnormalities and childhood-onset spastic paraplegia (OMIM:621382, 4/8)
- TBCD: Early-onset progressive diffuse brain atrophy-microcephaly-muscle weakness-optic atrophy syndrome (ORPHA:496641, occasional); early-onset progressive diffuse brain atrophy-microcephaly-muscle weakness-optic atrophy syndrome (OMIM:617193, 2/7)
- TBCE: hypoparathyroidism-retardation-dysmorphism syndrome (OMIM:241410, 1/1); Sanjad-Sakati syndrome (ORPHA:2323, very frequent)
- TBCK: hypotonia, infantile, with psychomotor retardation and characteristic facies 3 (OMIM:616900, 1/6)
- TBL2 (transducin beta like 2): Williams syndrome (ORPHA:904, very frequent)
- TBX1: 22q11.2 deletion syndrome (ORPHA:567, occasional); 22q11.2 duplication syndrome (ORPHA:1727, occasional); DiGeorge syndrome (OMIM:188400)
- TBX15: pelviscapular dysplasia (OMIM:260660)
- TBX4: coxopodopatellar syndrome (OMIM:147891); Tetraamelia-multiple malformations syndrome (ORPHA:3301, frequent)
- TBX5: Holt-Oram syndrome (OMIM:142900, 2/2)
- TCOF1: Treacher Collins syndrome 1 (OMIM:154500, 1/1); Treacher-Collins syndrome (ORPHA:861, very frequent)
- TCP1: intellectual developmental disorder with polymicrogyria and seizures (OMIM:621021, 1/1)
- TCTN1: Meckel syndrome (ORPHA:564, frequent)
- TCTN2 (tectonic family member 2): Meckel syndrome (ORPHA:564, frequent)
- TCTN3 (tectonic family member 3): Meckel syndrome (ORPHA:564, frequent); orofaciodigital syndrome IV (OMIM:258860); Orofaciodigital syndrome type 4 (ORPHA:2753, very frequent); 1 more
- TENT5A: osteogenesis imperfecta, type 18 (OMIM:617952)
- TFAP2A: branchiooculofacial syndrome (OMIM:113620)
- TGDS: Catel-Manzke syndrome (OMIM:616145, 5/5); Pierre-Robin sequence-Manzke dysostosis-clinodactyly of the index finger syndrome (ORPHA:1388, very frequent)
- TGFB2: Loeys-Dietz syndrome (ORPHA:60030, frequent)
- TGFB3 (transforming growth factor beta 3): Loeys-Dietz syndrome (ORPHA:60030, frequent)
- TGFBR1: Loeys-Dietz syndrome 1 (OMIM:609192, 11/13); Loeys-Dietz syndrome (ORPHA:60030, frequent)
- TGFBR2: Loeys-Dietz syndrome 2 (OMIM:610168); Loeys-Dietz syndrome (ORPHA:60030, frequent)
- THOC2: arthrogryposis multiplex congenita-7, X-linked (OMIM:301127, 2/2)
- THOC6: THOC6-related developmental delay-microcephaly-facial dysmorphism syndrome (OMIM:613680, 1/4)
- TM2D3: neurocardiorenal malformation syndrome (OMIM:621379, 2/2)
- TMCO1: craniofacial dysmorphism, skeletal anomalies, and impaired intellectual development 1 (OMIM:213980)
- TMEM107: Meckel syndrome (ORPHA:564, frequent); Meckel syndrome 13 (OMIM:617562)
- TMEM216: Meckel syndrome (ORPHA:564, frequent); Orofaciodigital syndrome type 6 (ORPHA:2754, frequent)
- TMEM231: Meckel syndrome (ORPHA:564, frequent); Orofaciodigital syndrome type 6 (ORPHA:2754, frequent)
- TMEM237: Meckel syndrome (ORPHA:564, frequent)
- TMEM270: Williams syndrome (ORPHA:904, very frequent)
- TMEM67: Meckel syndrome (ORPHA:564, frequent)
- TNNI2: distal arthrogryposis type 2B1 (OMIM:601680); Sheldon-Hall syndrome (ORPHA:1147, frequent)
- TNNT3: Sheldon-Hall syndrome (ORPHA:1147, frequent)
- TNRC6B: global developmental delay with speech and behavioral abnormalities (OMIM:619243, 5/17)
- TOE1 (target of EGR1, exonuclease): Pontocerebellar hypoplasia type 7 (ORPHA:284339, frequent); pontocerebellar hypoplasia type 7 (OMIM:614969, 2/13)
- TOMM7 (translocase of outer mitochondrial membrane 7): Garg-Mishra progeroid syndrome (OMIM:620601, 1/1)
- TOP2B (DNA topoisomerase II beta): B-cell immunodeficiency, distal limb anomalies, and urogenital malformations (OMIM:609296, 9/9)
- TOPORS: Orofaciodigital syndrome type 6 (ORPHA:2754, frequent)
- TOR1A: arthrogryposis multiplex congenita 5 (OMIM:618947, 1/1)
- TP53RK: Galloway-Mowat syndrome (ORPHA:2065, occasional)
- TPM2: Typical nemaline myopathy (ORPHA:171436, occasional); Congenital fiber-type disproportion myopathy (ORPHA:2020, occasional); Sheldon-Hall syndrome (ORPHA:1147, frequent); 1 more
- TPM3: Congenital fiber-type disproportion myopathy (ORPHA:2020, occasional); Childhood-onset nemaline myopathy (ORPHA:171439, occasional)
- TPRKB: Galloway-Mowat syndrome (ORPHA:2065, occasional)
- TRAIP: Seckel syndrome (ORPHA:808, very frequent); Seckel syndrome 9 (OMIM:616777, 3/3)
- TRIO: intellectual developmental disorder, autosomal dominant 44, with microcephaly (OMIM:617061, 5/18); Micrognathia-recurrent infections-behavioral abnormalities-mild intellectual disability syndrome (ORPHA:476126, frequent)
- TRIP11: Achondrogenesis type 1A (ORPHA:93299, very frequent)
- TRIP13: Mosaic variegated aneuploidy syndrome (ORPHA:1052, very frequent)
- TRMT10A: Primary microcephaly-mild intellectual disability-young-onset diabetes syndrome (ORPHA:391408, occasional)
- TRPM3: neurodevelopmental disorder with hypotonia, dysmorphic facies, and skeletal anomalies, with or without seizures (OMIM:620224, 4/7)
- TRPS1: trichorhinophalangeal syndrome type I (OMIM:190350); Trichorhinophalangeal syndrome type 1 (ORPHA:77258, very frequent)
- TRRAP: developmental delay with or without dysmorphic facies and autism (OMIM:618454)
- TSEN54: Pontocerebellar hypoplasia type 4 (ORPHA:166063, occasional)
- TSR2: Diamond-Blackfan anemia (ORPHA:124, very rare); Diamond-Blackfan anemia 14 with mandibulofacial dysostosis (OMIM:300946, 2/2)
- TUBA1A: Fetal akinesia deformation sequence (ORPHA:994, very frequent)
- TUBB: skin creases, congenital symmetric circumferential, 1 (OMIM:156610, occasional); Multiple benign circumferential skin creases on limbs (ORPHA:2505, occasional)
- TUBB3 (tubulin beta 3 class III): Cortical dysgenesis with pontocerebellar hypoplasia due to TUBB3 mutation (ORPHA:300570, occasional)
- TWIST1: Sweeney-Cox syndrome (OMIM:617746, 1/2)
- TWIST2: Barber-Say syndrome (OMIM:209885, 2/12)
- TXNDC15: meckel syndrome 14 (OMIM:619879, 2/4); Meckel syndrome (ORPHA:564, frequent)
- TXNL4A: choanal atresia-hearing loss-cardiac defects-craniofacial dysmorphism syndrome (OMIM:608572, 9/14)
- UBA1: infantile-onset X-linked spinal muscular atrophy (OMIM:301830)
- UBE2T: Fanconi anemia (ORPHA:84, occasional)
- UBE3B: Oculocerebrofacial syndrome, Kaufman type (ORPHA:2707, very frequent); oculocerebrofacial syndrome, Kaufman type (OMIM:244450, 4/4)
- UFD1: 22q11.2 deletion syndrome (ORPHA:567, occasional)
- UGGT1 (UDP-glucose glycoprotein glucosyltransferase 1): Congenital disorder of glycosylation, type IICC (OMIM:621381, 2/2)
- UHRF1 (ubiquitin like with PHD and ring finger domains 1): ICF syndrome (ORPHA:2268, very frequent)
- UPF3B: Lujan-Fryns syndrome (ORPHA:776, very frequent)
- USB1: poikiloderma with neutropenia (OMIM:604173, 1/3)
- VAC14: Yunis-Varon syndrome (ORPHA:3472, frequent)
- VARS1: neurodevelopmental disorder with microcephaly, seizures, and cortical atrophy (OMIM:617802, 1/2)
- VPS13B: Cohen syndrome (ORPHA:193, very frequent); Cohen syndrome (OMIM:216550, 1/1)
- VPS33B: arthrogryposis, renal dysfunction, and cholestasis 1 (OMIM:208085)
- VPS35L: 3C syndrome (ORPHA:7, occasional); Ritscher-Schinzel syndrome 3 (OMIM:619135, 2/2)
- VPS37D: Williams syndrome (ORPHA:904, very frequent)
- VPS53: pontocerebellar hypoplasia type 2E (OMIM:615851, 2/2)
- WASHC5: 3C syndrome (ORPHA:7, occasional); Ritscher-Schinzel syndrome 1 (OMIM:220210)
- WDR26: Intellectual disability-seizures-abnormal gait-facial dysmorphism syndrome (ORPHA:513456, frequent); Skraban-Deardorff syndrome (OMIM:617616, 5/15)
- WDR35: cranioectodermal dysplasia 2 (OMIM:613610, 1/2); Short rib-polydactyly syndrome, Verma-Naumoff type (ORPHA:93271, frequent)
- WDR4 (WDR4 tRNA N7-guanosine methyltransferase non-catalytic subunit): Galloway-Mowat syndrome (ORPHA:2065, occasional)
- WDR62: microcephaly 2, primary, autosomal recessive, with or without cortical malformations (OMIM:604317, 2/9)
- WDR73: Galloway-Mowat syndrome (ORPHA:2065, occasional); Galloway-Mowat syndrome 1 (OMIM:251300)
- WDR83OS: neurodevelopmental disorder with variable familial hypercholanemia (OMIM:621016, 3/14)
- WHCR: Wolf-Hirschhorn syndrome (OMIM:194190, frequent)
- WLS: Zaki syndrome (OMIM:619648, 6/9)
- WNT3: tetraamelia syndrome 1 (OMIM:273395); Tetraamelia-multiple malformations syndrome (ORPHA:3301, frequent)
- WNT5A: autosomal dominant Robinow syndrome 1 (OMIM:180700, 3/6); Autosomal dominant Robinow syndrome (ORPHA:3107, frequent)
- WNT7A: Phocomelia, Schinzel type (ORPHA:2879, frequent)
- WSB2: Luo-Agrawal neurodevelopmental syndrome (OMIM:621552, 2/5)
- WT1: WAGR syndrome (ORPHA:893, frequent)
- WWOX: developmental and epileptic encephalopathy, 28 (OMIM:616211, 2/20)
- XRCC2: Fanconi anemia (ORPHA:84, occasional)
- XRCC4: Microcephalic primordial dwarfism-insulin resistance syndrome (ORPHA:436182, very frequent)
- YARS2: Mitochondrial myopathy and sideroblastic anemia (ORPHA:2598, very frequent)
- YRDC: Galloway-Mowat syndrome (ORPHA:2065, occasional)
- YY1 (YY1 transcription factor): Gabriele-de Vries syndrome (ORPHA:506358, occasional); Gabriele de Vries syndrome (OMIM:617557, 1/7)
- ZBTB18: intellectual developmental disorder, autosomal dominant 22 (OMIM:612337); Distal deletion 1q syndrome (ORPHA:36367, very frequent)
- ZBTB24: ICF syndrome (ORPHA:2268, very frequent)
- ZC4H2: Wieacker-Wolff syndrome (OMIM:314580)
- ZDHHC9: Lujan-Fryns syndrome (ORPHA:776, very frequent)
- ZFX: intellectual developmental disorder, X-linked, syndromic 37 (OMIM:301118, 2/18)
- ZMIZ1: neurodevelopmental disorder with dysmorphic facies and distal skeletal anomalies (OMIM:618659)
- ZMPSTE24: Hutchinson-Gilford progeria syndrome (ORPHA:740, very frequent); Mandibuloacral dysplasia with type B lipodystrophy (ORPHA:90154, very frequent); Restrictive dermopathy (ORPHA:1662, very frequent); 2 more
- ZNF292: intellectual developmental disorder, autosomal dominant 64 (OMIM:619188, 13/28)
- ZNF335: microcephalic primordial dwarfism due to ZNF335 deficiency (OMIM:615095)
- ZNF341: hyper-IgE recurrent infection syndrome 3, autosomal recessive (OMIM:618282)
- ZNF668: neurodevelopmental disorder with poor growth, large ears, and dysmorphic facies (OMIM:620194, 1/3)
- ZNF699: DEGCAGS syndrome (OMIM:619488, 2/13)
- ZRSR2: orofaciodigital syndrome 21 (OMIM:301132, 1/6)

Genes in whose patients this phenotype was looked for and not seen (6):
- B3GALT6 : Ehlers-Danlos syndrome, spondylodysplastic type, 2 (OMIM:615349, 0/4)
- COG8 (component of oligomeric golgi complex 8): COG8-congenital disorder of glycosylation (OMIM:611182, 0/1)
- COL11A1 : Stickler syndrome type 2 (OMIM:604841, 0/1)
- IFT140 : Cranioectodermal dysplasia 5 (OMIM:621180, 0/1)
- LMNA : familial partial lipodystrophy, Dunnigan type (OMIM:151660, 0/3)
- SETD2 : autosomal dominant intellectual developmental disorder 70 (OMIM:620157, 0/3)

Further genes annotated to more specific terms (51):
- MYH7 (myosin heavy chain 7)
- CEP120 (centrosomal protein 120)
- RELN (reelin)
- PAX1 (paired box 1)
- INTS1 (integrator complex subunit 1)
- CTNND2 (catenin delta 2)
- TARS1 (threonyl-tRNA synthetase 1)
- SIN3A (SIN3 transcription regulator family member A)
- RNF113A (ring finger protein 113A)
- CARS1 (cysteinyl-tRNA synthetase 1)
- SCO2 (synthesis of cytochrome C oxidase 2)
- PRDM13 (PR/SET domain 13)
- ESAM (endothelial cell adhesion molecule)
- HMX1 (H6 family homeobox 1)
- DBR1 (debranching RNA lariats 1)
- RBSN (rabenosyn, RAB effector)
- YARS1 (tyrosyl-tRNA synthetase 1)
- TASP1 (taspase 1)
- KAT6A (lysine acetyltransferase 6A)
- HIVEP2 (HIVEP zinc finger 2)
- PRORP (protein only RNase P catalytic subunit)
- OCLN (occludin)
- SLC35A3 (solute carrier family 35 member A3)
- CANT1 (calcium activated nucleotidase 1)
- TRIP4 (thyroid hormone receptor interactor 4)
- TMEM70 (transmembrane protein 70)
- ERCC3 (ERCC excision repair 3, TFIIH core complex helicase subunit)
- GAD1 (glutamate decarboxylase 1)
- CRIPT (CXXC repeat containing interactor of PDZ3 domain)
- KATNB1 (katanin regulatory subunit B1)
- MPLKIP (M-phase specific PLK1 interacting protein)
- CEP55 (centrosomal protein 55)
- RTTN (rotatin)
- ATP6V0A2 (ATPase H+ transporting V0 subunit a2)
- KPTN (kaptin, actin binding protein)
- GTF2E2 (general transcription factor IIE subunit 2)
- TTN (titin)
- CHST14 (carbohydrate sulfotransferase 14)
- GTF2H5 (general transcription factor IIH subunit 5)
- FBXL3 (F-box and leucine rich repeat protein 3)
- SEMA5A (semaphorin 5A)
- RPL10 (ribosomal protein L10)
- TELO2 (telomere maintenance 2)
- GLI3 (GLI family zinc finger 3)
- WDR11 (WD repeat domain 11)
- NDE1 (nudE neurodevelopment protein 1)
- CSGALNACT1 (chondroitin sulfate N-acetylgalactosaminyltransferase 1)
- DSE (dermatan sulfate epimerase)
- AARS1 (alanyl-tRNA synthetase 1)
- ALG13 (ALG13 UDP-N-acetylglucosaminyltransferase subunit)
- CREB3L1 (cAMP responsive element binding protein 3 like 1)
